Organism: Nakaseomyces glabratus CBS 138
Source: Candida Genome Database phenotype annotations

Genes whose perturbation gives this phenotype (1):
- MNN10 (alpha-1,6-mannosyltransferase): null, haploid, classical genetics, reduced thickness of the outer and inner cell wall layers PMID:40233931

Phenotype: cell wall morphology: decreased
The size, shape, or appearance of the cell wall.
